# Senior-Loken syndrome 8

Organism: Caenorhabditis elegans
Source: Alliance of Genome Resources disease annotations
Evidence codes: IEA electronic annotation

A Senior-Loken syndrome that has material basis in homozygous or compound heterozygous mutation in the WDR19 gene on chromosome 4p14.

Associated genes (1):
- dyf-2 (WD repeat-containing protein dyf-2): implicated via orthology, IEA based on WDR19 (Hsa)

Identifier: DOID:0061282
Synonyms: SLSN8
Parent terms: is a Senior-Loken syndrome
